# Nephritis, Interstitial

Organism: Homo sapiens
Source: Enrichr library DisGeNET
Set type: genes associated with a disease
Resource: https://www.disgenet.org

Genes (32):
ACE, AGT, ALB, ANGPT1, APOA1, APOL1, BAX, CCL1, CCL2, CCL7, CCN3, CCR5, CRP, CYP2C9, CYP2D6, DCN, FGF2, GZMB, HLA-DQA1, HLA-DQB1, HLA-DRB1, HNF1B, HSPG2, MUC1, NGF,
RNLS, SDC2, SERPINB9, THBS1, TM7SF2, UMOD, XDH
